# celecoxib BOSS

Organism: Homo sapiens
Source: Enrichr library DSigDB
Set type: genes related to a drug: targets, kinase assay hits, perturbation signatures and literature links
Resource: http://tanlab.ucdenver.edu/DSigDB/DSigDBv1.0/

Genes (109):
- CYCS (cytochrome c, somatic)
- MMP13 (matrix metallopeptidase 13)
- VEGFC (vascular endothelial growth factor C)
- EPHB2 (EPH receptor B2)
- VEGFA (vascular endothelial growth factor A)
- HEBP1 (heme binding protein 1)
- HSPA5 (heat shock protein family A (Hsp70) member 5)
- HBA1 (hemoglobin subunit alpha 1)
- PLA2G7 (phospholipase A2 group VII)
- PCNA (proliferating cell nuclear antigen)
- OPTN (optineurin)
- MCL1 (MCL1 apoptosis regulator, BCL2 family member)
- NELFCD (negative elongation factor complex member C/D)
- ESR1 (estrogen receptor 1)
- ALOX5 (arachidonate 5-lipoxygenase)
- CYP2C8 (cytochrome P450 family 2 subfamily C member 8)
- INS (insulin)
- PTGES (prostaglandin E synthase)
- MMP1 (matrix metallopeptidase 1)
- ATP4A (ATPase H+/K+ transporting subunit alpha)
- IFNG (interferon gamma)
- JUP (junction plakoglobin)
- LEP (leptin)
- OPRM1 (opioid receptor mu 1)
- TNFRSF10B (TNF receptor superfamily member 10b)
- IRF6 (interferon regulatory factor 6)
- SLC7A1 (solute carrier family 7 member 1)
- PARP2 (poly(ADP-ribose) polymerase 2)
- PTGS1 (prostaglandin-endoperoxide synthase 1)
- CEBPZ (CCAAT enhancer binding protein zeta)
- RNASEH2A (ribonuclease H2 subunit A)
- ABCA1 (ATP binding cassette subfamily A member 1)
- VCAM1 (vascular cell adhesion molecule 1)
- EDN1 (endothelin 1)
- FLT1 (fms related receptor tyrosine kinase 1)
- IL2 (interleukin 2)
- TP53 (tumor protein p53)
- MMP2 (matrix metallopeptidase 2)
- DSC2 (desmocollin 2)
- FGF13 (fibroblast growth factor 13)
- MAPK3 (mitogen-activated protein kinase 3)
- IL10 (interleukin 10)
- MYC (MYC proto-oncogene, bHLH transcription factor)
- ERBB2 (erb-b2 receptor tyrosine kinase 2)
- PTGER4 (prostaglandin E receptor 4)
- CBR1 (carbonyl reductase 1)
- MPO (myeloperoxidase)
- NR1I2 (nuclear receptor subfamily 1 group I member 2)
- IL27 (interleukin 27)
- BID (BH3 interacting domain death agonist)
- SLC25A20 (solute carrier family 25 member 20)
- NR3C1 (nuclear receptor subfamily 3 group C member 1)
- PTGER2 (prostaglandin E receptor 2)
- HYCC1 (hyccin PI4KA lipid kinase complex subunit 1)
- BCL2L1 (BCL2 like 1)
- AR (androgen receptor)
- TNF (tumor necrosis factor)
- COX8C (cytochrome c oxidase subunit 8C)
- TYRP1 (tyrosinase related protein 1)
- HSD17B1 (hydroxysteroid 17-beta dehydrogenase 1)
- MINDY3 (MINDY lysine 48 deubiquitinase 3)
- CASP9 (caspase 9)
- CDT1 (chromatin licensing and DNA replication factor 1)
- TAOK1 (TAO kinase 1)
- CBL (Cbl proto-oncogene)
- PTGER1 (prostaglandin E receptor 1)
- CYP3A4 (cytochrome P450 family 3 subfamily A member 4)
- POLD4 (DNA polymerase delta 4, accessory subunit)
- VIM (vimentin)
- HMOX1 (heme oxygenase 1)
- PGP (phosphoglycolate phosphatase)
- NFE2L2 (NFE2 like bZIP transcription factor 2)
- MMP3 (matrix metallopeptidase 3)
- KDR (kinase insert domain receptor)
- ICAM1 (intercellular adhesion molecule 1)
- PPARG (peroxisome proliferator activated receptor gamma)
- CYP19A1 (cytochrome P450 family 19 subfamily A member 1)
- IL6 (interleukin 6)
- ISYNA1 (inositol-3-phosphate synthase 1)
- ELF3 (E74 like ETS transcription factor 3)
- CD34 (CD34 molecule)
- PRDX2 (peroxiredoxin 2)
- CASP8 (caspase 8)
- CDH2 (cadherin 2)
- RHO (rhodopsin)
- HK1 (hexokinase 1)
- HBB (hemoglobin subunit beta)
- IL1B (interleukin 1 beta)
- ATP8A2 (ATPase phospholipid transporting 8A2)
- GCK (glucokinase)
- PTGER3 (prostaglandin E receptor 3)
- CASP3 (caspase 3)
- AGT (angiotensinogen)
- DDR2 (discoidin domain receptor tyrosine kinase 2)
- MT-CO2 (mitochondrially encoded cytochrome c oxidase II)
- STAT3 (signal transducer and activator of transcription 3)
- BCL2 (BCL2 apoptosis regulator)
- MC4R (melanocortin 4 receptor)
- MMP9 (matrix metallopeptidase 9)
- SETD2 (SET domain containing 2, histone lysine methyltransferase)
- EGF (epidermal growth factor)
- SPAG11A (sperm associated antigen 11A)
- NLRP1 (NLR family pyrin domain containing 1)
- NSG1 (neuronal vesicle trafficking associated 1)
- TSC1 (TSC complex subunit 1)
- EGFR (epidermal growth factor receptor)
- PTEN (phosphatase and tensin homolog)
- CROT (carnitine O-octanoyltransferase)
- GPX1 (glutathione peroxidase 1)
